Organism: Caenorhabditis elegans
Source: WormEnrichr library GO Cellular Component GeneRIF
Set type: genes linked to the term through PubMed papers that mention both

Genes (43):
rab-6.2, hid-1, pst-2, sec-23, vps-52, unc-101, agef-1, msp-51, rab-5, rab-10, bec-1, srp-2, lin-10, unc-108, chc-1, crp-1, pept-1, rab-6.1, let-23, unc-16, clic-1, unc-50, rme-8, pst-1, maa-1,
uso-1, eat-17, cccp-1, rsd-3, mtm-9, rei-1, mig-14, cav-1, snx-1, unc-46, ric-19, vps-29, tbc-8, rab-11.1, bar-1, ccm-3, arf-5, mtm-6

Set: Golgi membrane (GO:0000139)
